# cone-rod dystrophy 14

Organism: Rattus norvegicus
Source: Rat Genome Database disease ontology annotations
Evidence codes: ISO sequence orthology

A cone-rod dystrophy that is characterized by deterioration of the cone in childhood or early adult life and progressive deterioration of the rod photoreceptor cells in later life that has material basis in mutation in the GUCA1A gene on chromosome 6p21.1.

Genes annotated directly (2):
- Guca1a (guanylate cyclase activator 1A): ISO from CTD; ISO from OMIM
- Cacna2d4 (calcium voltage-gated channel auxiliary subunit alpha2delta 4): ISO from ClinVar PMID:28492532

Identifier: DOID:0080314
Synonyms: COD3; cone dystrophy 3; CORD14; GUCA1A-RELATED CONDITION; GUCA1A-RELATED DISORDERS
Parent terms: is a cone-rod dystrophy; is a retinitis pigmentosa
